# artery (part 1 of 2)

Organism: Homo sapiens
Source: Harmonizome dataset TISSUES Text-mining Tissue Protein Expression Evidence Scores
Set type: tissue
Association: protein-tissue associations from automated text-mining of biomedical literature
Measurement: association by text-mining

Any of the tubular branching muscular- and elastic-walled vessels that carry blood from the heart through the body. (BRENDA Tissue and Enzyme Source Ontology, BTO_0000573)

Genes (3750):
ACE, NOS3, CRP, PLAT, KNG1, REN, APOE, EDN1, APOB, SOD2, INS, ALB, NPPA, AAAS, EDNRA, VWF, NPR1, GUCY2C, TNNT2, ICAM1, VCAM1, MMP9, ITGA2B, F3, PLG,
COG2, APOA1, LPA, IL6, TNNI3, TNF, LDLR, SELP, MMP2, CAT, TAC1, CALCA, SERPINC1, AKT1, SERPINE1, CCL2, FGF2, DECR1, MPO, F2, VEGFA, MTHFR, PTGIR, FN1, CASP3,
LDB3, NPY, NOTCH1, SELE, PGF, DNAH8, TGFB1, ELN, CSN3, IL1B, ADM, HBA2, PCNA, HMOX1, PDGFB, OLR1, HBA1, PON1, F8, PIK3C2A, PDE5A, DNTT, SMUG1, AGTR1, ETV3,
TBXA2R, PTGS2, CETP, CYBA, GPX1, CD34, F5, FBN1, IGF1, PPARG, AVP, TIMP1, BMPR2, NPPB, CD68, UTS2, BAX, MLX, LPL, MYLK, GPX5, GPX4, GLB1, NOX4, SPP1,
AGT, JUN, CBS, GJA1, PPP1R12A, F7, HMGCR, MYH11, THBD, ABCA1, PLA2G1B, PTH, CALM1, KDR, CALM2, FLT1, PPBP, CALM3, SLC25A16, EDN3, VIP, MB, HIF1A, NPPC, CAV1,
CST3, KCNMA1, GJA4, TAGLN, GCG, MGAM, LOX, MGP, NOS2, TBXAS1, PAPPA, PLA2G7, PGRMC1, SCARB1, PF4, HSPA4, LEP, NOTCH3, ANGPT1, NOTCH4, ALPL, CMA1, ALPG, ALPP, TH,
F2R, NOX1, FGF1, TFPI, AMH, MMP1, CALD1, GOT2, MAPK3, SOD3, TIMP2, ESR1, CA8, APOC3, TNFRSF11B, GJA5, ADO, KCNJ13, PTGS1, VASP, PTGIS, TSPO, ADCY2, AHSG, MMD,
CXCL8, MMP3, CYP2J2, MME, SST, SERPINF2, FOS, AOC2, PROS1, ADRA1D, GOT1, PROM1, TLR4, IL10, UBAP1, APOA2, RBFOX3, CDH5, TRPC1, ITGAM, ADRA1A, EDNRB, CD36, ADRA1B, PLAU,
MYOCD, RETN, AGER, KCNA5, TBX1, TRPC6, PDGFA, LCAT, BGN, CD40LG, PCLAF, EDA, P2RY2, NPS, PDZK1IP1, VCAN, ELANE, EPHX2, FTL, SCARB2, FTH1, PPP1R14A, CD4, ADRB1, ESAM,
HSPD1, SRC, ARHGEF12, FTCD, CCN2, PLN, FBXL20, ECE1, POMC, PTGDS, NT5E, MBTPS1, PRRC2A, PPARA, SEBOX, CXCL12, CCR2, AOC3, DCN, ACE2, MAP2, ANXA5, PITX1, F9, ITGB3,
STAT3, ITGA2, SMTN, UBR5, CALCRL, TP53, TNC, CD79A, RAMP1, ENO2, APOA5, ADORA1, NF1, SDHD, BDNF, RAC1, DBH, RAC3, NR3C2, PDGFRB, S100B, FGF23, ACHE, NGF, KCNJ8,
MTOR, P2RX1, EGR1, ACTG1, EFNB2, THBS1, TRPV1, NOS1, SMAD2, CPB1, NDUFB9, DLL1, COL3A1, HP, DUOX1, NPR3, ACTB, GAPDH, HPR, DUOX2, AMD1, GPANK1, CABIN1, ADA, MMP14,
SAA1, SLC8A1, ADRB2, AFP, BMP2, FGD1, NFKBIA, PARP1, MAPK14, AKR1B1, C5AR1, SELL, BDKRB1, KLK1, HMGB1, SIRT1, CCND1, KMT2A, VCL, PPIG, ALOX5AP, CD44, GFAP, IL1RN, LBR,
PRB3, CTH, MAPK8, SCAI, ERAS, EFS, HAND2, F2RL1, TRPV4, TIMP3, GCH1, ANG, BCHE, HLA-DOB, ABCG1, NCOA1, CX3CR1, ANGPT2, ABCC6, IGLV2-14, MMP12, TRPC3, TNFRSF1B, TERF2, KLF2,
BCL2, CYP11B2, HBEGF, CTSS, HMOX2, AIF1, EPHB4, IL18, GGT1, BCL2L1, DSE, SMAD3, TLR2, MYLK3, APOH, ITPKC, ADAMTS13, PTP4A1, RPIA, ENPP1, LCN2, CD59, APLNR, LGALS13, CSN1S1,
ACKR5, JAK2, PCSK9, GP6, COL18A1, PER1, ATP1A1, ACTA2, TGFBR2, OR4F29, ALOX5, TRPC4, RYR1, ESR2, HEY2, LIPC, CYP20A1, MPIG6B, PATE1, SDHC, TXN, F12, PTCH1, ROCK2, KL,
DDAH2, DCX, TF, EFEMP2, HTR3A, EHMT1, HIF3A, TACR1, GHRL, ACOT7, PIDD1, LIPG, OCLN, BDKRB2, COMT, HSP90AA1, GDNF, TPM1, EIF2AK3, IL1A, SERPIND1, CTSD, USF1, CASP8, MAPT,
ACVRL1, AQP4, KCNA2, CASP9, TRPM4, NES, SRF, FBLN5, PDE4A, CNR1, ATP12A, PXN, IRS1, BGLAP, ATP4A, GNB3, PLTP, BLVRA, SDHB, PSMC6, TIMP4, MMP7, COX5A, BMP4, TGFBR1,
AMY2A, NAMPT, CLDN5, TXNL4B, MYL12A, ADCYAP1, CCNA2, GSTA4, PON2, JAG1, CYP2C19, PLA2G2A, HLA-C, PTCRA, YME1L1, GSTA1, CTSC, FABP3, PDYN, CASR, PRTN3, GSTA3, TNFRSF1A, SLC2A10, IGLV2-8,
GSTA2, TACR2, HTR1A, FUT2, UTS2R, CREB1, RNASEH2A, MAEA, BCO1, SYP, CCR5, STK10, ATP2A2, INSR, FASLG, ANXA7, DDAH1, RAMP2, CADM1, TIE1, GJC1, GSR, MMP13, NFATC3, F10,
SELENBP1, CXCL16, AIFM1, MIF, ATIC, LARS1, HRH1, OR10K2, DPP4, NFE2L2, SHBG, MEF2A, UCN, S100A9, COL1A2, PTGER4, RICTOR, MYH6, CDKN1A, PYGL, PLA2G10, LIPA, PDHX, PDE9A, CD40,
TTR, CPN1, IL2, ROCK1P1, LATS2, FBN2, PTHLH, ROCK1, WT1, LRSAM1, PRKG1, EDN2, CPB2, CHAT, PYGB, TRIM37, ELP1, SLC6A4, POU2F3, PER2, NAA10, HAND1, IRX2-DT, CDK2, MON1A,
FBL, NOCT, RUNX2, OR10T2, RYR2, GP1BA, MCAM, PYGM, CNOT2, ADAMTS7, TGFB3, DLL4, KIF6, ACP3, IGLL5, FGFR1, KCNJ2, CYGB, KCNN4, CAST, NCBP3, RGS5, NFAT5, ABCC8, CX3CL1,
DNM1, MON2, EGFR, ALDH2, G6PD, ADORA2A, LARGE1, SELPLG, GET4, ITPR3, PDE3A, KCNJ11, GRP, KCNN3, GRK2, CHGA, ITPR1, EPO, CSF2, ITGAL, CRCP, GPER1, CA2, PTH1R, KCNK9,
NTS, CDK4, TRPC7, PPT1, FKBP1A, CA1, XDH, MED13L, CTSB, CD163, PTPN11, MYL6, DNM2, HAS1, IGF1R, CS, APP, PTEN, MTR, UBA52, NCBP1, CDKN2B, CARD17P, FBLL1, GSK3B,
CDKN2A, RTN4, GAST, SDC2, PTPN3, ACADS, CDKN1B, SCO2, GZMM, ODC1, PLGLB1, OR10K1, HSPA1A, TAP1, PROCR, PNOC, STIM1, VEGFC, VEGFB, GAL, BBS2, BMP7, SMPD2, CEL, PYY,
CRH, CLCN3, RYR3, SORT1, TGM4, CR1, MEOX2, GUSB, CYP2C9, PANX1, SLC12A3, AIRE, TGM2, GAP43, PNMA2, LYZ, ARL6IP5, RRBP1, S1PR2, GDF15, LYVE1, UCP2, AQP1, IFT122, AGTR2,
EMILIN1, GATA4, SLC6A1, P2RY6, HRH2, NANP, MFAP2, NPTXR, RBPJ, RPS6KB1, SLC35B2, CP, SERPINA4, FLNA, TGFB2, NR3C1, SORL1, TRPC5, LGALS3, CYP2B6, MMP8, PON3, ADGRL4, SPHK1, S1PR3,
THBS2, CCK, LMNA, MAP2K1, ABO, HEY1, SLC6A11, PPY, PER3, NRP1, HTRA2, GRHL1, IGFBP1, MRS2, GSTM1, BSG, VIPR1, PDGFC, CD55, S100A4, CTF1, IGLV3-10, SMPD1, BRAP, CD63,
LCK, BECN1, MYDGF, LAP3, HTR1B, SERPINH1, SPARC, RARRES2, IRF6, CYBB, FOSB, RAMP3, LEPR, OR10R2, IGFBP3, AR, ITGA4, MAP4, SERPINB1, DHX9, CALCB, EXT1, ITLN1, MYH10, NLRP12,
CLEC3A, KLKB1, CNN1, SOAT1, CCL13, CKLF, C3, CXCL10, S100A12, PGLS, ENG, RUNX1, TPH1, NCAM1, NINJ2, ILK, CCL5, LRP5, C4A, PDLIM1, HMGA2, NLE1, NTSR1, GIPC1, NOX5,
BMP2K, CREG1, MYD88, CCL3, RCHY1, LDHA, BAD, S1PR1, MPV17, HTR1F, MAOA, APOC1, PEG10, ADAM17, DNASE2B, MYH9, ADRB3, JCAD, FAT1, CLEC2B, MBP, SLC6A7, XRCC6, TFRC, SCPEP1,
MSX2, CLEC10A, KLF5, CASQ2, FABP4, NGB, LGALS2, ADIPOR1, PSMA6, COPS2, KLK15, PDGFRA, GLS2, CFH, MAOB, IAPP, ADD1, ITGB2, GATA2, NDUFS7, THY1, KCNAB1, STAT1, FGB, COL1A1,
KCNA4, PSRC1, HRAS, ENPEP, DDIT3, PPIA, HNRNPK, GREM2, HSH2D, HSPA12B, RAC2, TACR3, TJP1, ATP2B1, NCR3, HTN3, GSN, KCNMB1, NALF2, FOXO1, FBLN1, KCNQ5, CXCL1, MAP9, TXNL1,
SERP1, KCNC4, PFKM, HBD, PTPA, MAP3K5, LAX1, MCM8, CDH2, ANXA2, CGA, PTPN1, BMPR1A, VKORC1, HDC, MTRR, CXCR2, IL2RA, MMUT, EGLN3, SRPX2, P4HB, WIPF2, ORAI1, PDE4D,
SMAD7, SP6, KCNAB2, SGCD, ATP6AP2, UBE2K, HLA-B, GSTT4, PRAC1, IL4, HLA-G, GSTT1, CACNA1G, CAV3, MSR1, PTAFR, SDHAF2, KCNK6, FLNB, FBXO17, ACO2, CRLF1, SLC38A4, NOG, CYP7A1,
ANO1, SECISBP2, WDR20, CACNA1H, HGD, CHRNA4, P2RX2, CXCR3, SLC24A3, ADM2, GNAQ, CYP1A1, SERPINA12, LTF, SLC1A2, CFD, OR6B2, AMPD1, SAA2, SERPING1, RB1, TRPM7, CD1C, NR1H3, APLN,
PLA2G4A, SREBF2, ERG, NR2F2, GJB6, IKBKB, CTSG, APOLD1, UNK, SMOX, AVPR2, MTO1, RBMS1, SRI, FOXP3, STK11, VDR, SOCS3, HDAC9, MDK, KCNK2, COL4A1, SLC9A1, PDXP, A1BG,
C1QTNF5, ENTPD1, DAND5, PTGES, CCR1, CXCL2, PDE1A, TRIB1, KLF4, SLC8A2, MTTP, CA4, HSD11B2, CASQ1, CTHRC1, ATP11A, PDE3B, USO1, TES, FAAH, ALOX15, NDUFS4, SLC18A3, HGF, PRSS21,
ARPP21, RNF213, UBTF, GAS6, OPA1, KLF6, SDC4, COPA, KCNA1, RBP4, PGR, LST1, PDPN, PNMT, GGT2P, SLC2A1, ABCG8, ABCG5, FGFR2, MIXL1, GLP1R, DRD2, P2RX4, SULT2A1, TMEM11,
MARK3, PDGFD, LOXL1, FLT4, CAPN2, PAOX, NDUFS3, HLA-DMA, ANGPTL3, PIK3CG, ARRB1, MYL2, AHR, IGFBP4, TSLIG1, BCL2L11, IARS1, LTA, UCN2, ATR, GATA6, FGR, CLU, SFTPD, SERPINE2,
MAP2K3, MFN2, THEM5, IL17A, PHACTR1, VLDLR, KCNQ4, HAS2, HSF1, ARG1, ADIPOR2, NTN1, DMD, SLC50A1, KCNK3, CSF3, PKN1, VPS13D, TMSB4X, APOM, ADORA3, ARG2, COL8A1, PLCG1, ARHGEF1,
IGLV3-9, RELT, IGLV5-52, TYRO3, ZNF699, NR1I2, GNRH1, SPTA1, GOLPH3, GHSR, PTPRN2, PIGA, CACNA1S, PTPN12, CXCL9, COL14A1, TNFSF13B, ANXA1, APOC2, TPTE, THBS4, BIRC5, THAP5, ASIC1, PRDX5,
PTGER3, CYSLTR2, CLCA2, PDE1C, PPARD, TNFSF10, CELSR2, IGF2, KCNA10, HBB, ARHGDIA, MSN, EPOR, CLCA4, PTPRD, PHF12, PKD1, SP1, MEGF6, CA5B, GMPS, CTSL, CAMK2G, CDH3, MAPK7,
GNA11, PAK1, OXTR, SHH, ACAP3, XIAP, UST, AFG2A, MFGE8, ATF6, CSK, EEF1A1, SLC12A1, MAPK9, CYS1, WDFY2, MRI1, PCDH8, TBK1, CXCR4, PRCP, CSH1, CDH13, HK1, TXNIP,
ZHX2, ECI1, SGSM3, APEX2, PGC, AMT, SMAD4, HDX, B3GALT4, CCN1, SULT4A1, TNFRSF12A, HOXA1, IL18BP, GNA15, RDH11, PI3, IL6R, MPST, HLA-A, CYP1B1, CSAD, LACTB, ADK, JMJD6,
HTRA1, TUBGCP4, P2RX3, IRAK1, P2RY12, HTR2C, NRG1, HTR1D, SIRPA, CSH2, HPSE, INA, NR1H4, CD151, PTGDR, ZIC3, KCNK4, PLOD1, KLK3, ADAMTS1, ARRB2, ASPSCR1, ASS1, BMX, RIPK4,
ERCC6L, GCLC, LRP6, NGFR, PPARGC1A, DNM1L, ANPEP, LGALS1, PROC, GRIN2B, KCNQ1, TSKU, ADAM12, S100A8, FBLN2, AXL, SERPINA1, ADRA2A, LTBP1, MIA3, MET, NOVA2, FUT4, MED13, ITGAV,
RHOA, SLC25A20, SLC67A1, HM13, HK2, RELA, EGFL7, BRD4, CA6, ERN1, NKX2-5, KCNG3, SACS, LRP8, MMP25, BAG6, UNC5B, STAB2, DAXX, CDC42, SCARF1, CHRM3, CRB1, TNS1, TCF7L2,
IL1R1, SLC22A3, TARS1, GLA, SLC7A4, GLUL, GNB1, COL2A1, CTSK, PIGF, ELAVL1, CTNNBIP1, BET1, SIX4, XBP1, FADS2, GUCY1A1, RFC2, CELA2A, NLRP3, LVRN, MIR21, SERPINB6, ATF4, OGT,
LUM, MKI67, IL19, RTN4R, CFAP74, HSPA5, IBSP, CAV2, BEST3, KCNJ12, MNX1, AEBP1, ADRA2C, EED, IL12B, SOX18, CPA6, ABCB1, HSPA8, SUCLG2, BIN3, TNFSF11, KALRN, VEGFD, FOXO4,
MDM2, NTF3, NPY2R, IGFBP5, GSTM2, AKT2, MEN1, IRAG1, CYP2C8, TRAPPC9, GATA5, RGS2, B2M, ADIPOQ, P2RX7, UGDH, APBB1, GRN, UCP1, CDK11A, LAD1, TRAF6, DUSP1, HSD11B1, CTSA,
CILK1, INTS11, SRY, PLPP3, TLR3, SEMA3A, NDUFA9, APOA4, EGLN2, MIB2, RAPGEF2, IGLV9-49, LIG3, PODN, PTK2B, MLN, HPGD, ICAM2, HADHA, SLC5A8, CYCS, RLN2, TBX5, PLEKHN1, IGLV6-57,
KCNA6, CTTN, GRB2, NFKBIL1, IGFBP2, GIP, MFAP4, F11R, MRTFA, HYLS1, KRTAP1-3, PAH, TNFRSF25, CXCR1, S100A1, SHF, CLCA1, NDST1, SLC7A11, ITGB1, PRF1, RHCE, HES5, CYP4V2, ITGA1,
CYP3A4, PXDNL, ADORA2B, B3GAT1, IL33, PVALB, PKM, KRTAP1-1, INAVA, NONO, TTC32, DUS1L, C12orf43, CCDC47, PFN1, WAPL, CAND2, ISL1, MARCKS, HLA-E, PIR, REL, GPX3, DCPS, PCYT1A,
KLK8, COL5A1, ENHO, ABRA, SLC22A6, FST, PDXK, MYEF2, IGFBP7, ACAN, EXTL3, IDH2, SP8, LPAR4, TRH, CARTPT, FDFT1, F13B, ECE2, LBP, SOAT2, NR4A3, ALLC, ANGPTL7, TYMP,
MTHFD1L, IRS2, SPINK5, F13A1, MAPK1, SPSB1, ID1, FPR1, TREX1, PPIF, SYK, FADS1, IMPA1, GLI1, OSM, DEGS2, SIX5, HAT1, FGF4, DPYSL2, GPR83, VWA7, BEND7, GHR, ITGB4,
ATF3, TP53INP1, TSPAN10, HGS, IRF1, COL8A2, SCN2A, CKB, KLF10, CD38, ACRV1, ITGB8, ETS1, SDC1, FBLIM1, ADRA2B, SAA4, ASRGL1, SDHA, ITGB6, CORIN, FCGR2A, NFATC1, RNF34, ITM2B,
SMAD9, BACE1, MRTFB, RHD, COG1, FAM120A, TPGS2, CLEC1B, HYOU1, IFI30, PLCD1, THOP1, CXCR6, DAPK3, SAR1A, EPHA4, MAD2L2, CKM, EMILIN2, SOCS2, MICA, OR10A4, LRBA, THPO, ARF3,
SCG2, CNGA2, MIR145, IDUA, DES, KCNC1, FAM174A, NCAN, NRGN, HLA-DRB1, RXFP1, LTA4H, WRAP73, FCF1, GALNT2, SERPINA5, CCR7, DCBLD2, ALOX15B, RAET1E, FLAD1, SAMD11, H3-7, ITGB7, ARR3,
CD86, SLC17A3, HPSE2, OPRM1, EMCN, UTRN, CYP27A1, MANF, PRDX2, OGG1, DDC, NACAD, TNXA, PLA2G6, WDR12, TNXB, H3-3B, H3-3A, CDH4, RER1, KRT7, OLFML3, AQP2, NQO1, KCNK10,
PAX3, WNT1, BANF1, ANGPTL4, CD46, RALA, SERPINB2, ATP5F1D, MFAP5, CCDC27, IL13, GAA, CLIP3, PXDN, CALB2, CREM, BNIP3, DAPK1, ZNF135, SARS1, ADM5, NR4A1, FOXC2, FHL1, CNTF,
C1orf105, PNMA1, CCL21, HVCN1, ANK1, PKLR, AHCY, MAP1LC3B, IDO1, LMO2, TOR2A, RARA, DCT, RAP2B, ITGA5, RAB1B, ADGRV1, FDPS, RRM1, CD19, SKAP2, FOLH1, IL31RA, BLOC1S6, TEF,
DLGAP4, GPC3, COL6A1, FXYD1, HRH3, AK6, RHOB, SREBF1, YARS1, HIF1AN, ARSB, PTPRC, GPR79P, TTN, GADD45A, SLC1A3, CALB1, SGMS2, LPAR2, SLC43A2, NOL3, MIB1, CFTR, IDH1, TCF7,
GPR4, AVPR1A, MID2, CRYZ, MGAT4C, NADK, GZMB, PLA2G2D, STAP2, HHIPL1, RAG2, ADCY6, TCF21, POR, KCNB2, FADD, TAT, CAMP, ATM, CD6, SIX2, LAMB2, CDKN1C, GAN, MAK16,
ASL, AAMP, RCAN1, HPGDS, ARB2A, LPP, MECOM, FSCN2, EXOC2, EFNA5, EPAS1, MTAP, FOXP2, PRMT3, CDK13, PSENEN, TFPI2, JUP, ADCK2, SETD1A, TYMS, TG, TERT, GCLM, TNFAIP3,
MEF2C, PEX10, AGGF1, EEF2, CFC1, HDAC3, FURIN, CHRM2, NAAA, ASIC2, PTER, HLA-DQB1, APOF, MBL2, MAN2C1, PKD1P6, CSRP3, SHC1, PRKCA, CEACAM8, NFIX, CSF1R, RNF149, LGALS7, UCP3,
MAPK11, LPXN, TFAM, CYSLTR1, TPT1, LTB4R, CHI3L1, FAM131C, CCL4, SMAD6, BPI, PRL, NRP2, CSRP2, SOX9, PNLIP, SPHK2, LPAL2, GLRX, PTGER1, POSTN, TRPA1, COL5A2, METAP2, MIR17,
ATF2, EIF2B1, PYM1, SCD, FICD, ARMC2, SP7, DYNLL1, FGF21, SZRD1, FRMPD1, HEYL, HSPB7, AACS, PAF1, CCL11, F2RL3, TFG, UQCRFS1, CD83, IFNA2, MYC, BHLHE22, LAMP2, FPR2,
LATS1, BRINP3, DPP9, NLN, CNOT1, PLEKHG5, CRHR1, STAT6, CD180, SRRM1, RFXANK, SLC7A13, SORD, ERBB2, SERPINA10, XRCC1, C1QTNF12, RAG1, CCR3, CHRFAM7A, MAPK10, HES2, EZR, KAT5, OPN3,
TGS1, CACNA1B, RDX, SNORD1C, SLC24A2, CNMD, S100A11, TMEM170A, DHFR, OPRL1, DAP, PTN, ATAD3C, SCN5A, GLS, RET, FOSL1, PNPLA2, PROX1, LAMP1, RERE, CCL18, BCAN, CHURC1, HSPB8,
CFB, FXYD5, BMP6, SLC16A8, INSC, SKP2, ALK, ID3, NFIC, ALDH8A1, CCL20, ATP5PF, CSMD2, SAG, STC1, SLC9A6, CCL23, KLHL27, NPEPPS, NEUROD1, ADAMTS3, PURA, MIR223, LSR, BIRC2,
PRDX1, GRIN2A, HPCA, MRAS, CDSN, CPLX3, TTC39B, CXADR, ATP1A2, CMKLR1, HSD17B10, EFNA1, EEF1A1P6, HPX, LRP1B, PDSS1, EIF4EBP1, LSS, ATP2A3, APEH, GDF2, EXTL1, PCNP, MAP6, SPR,
PARK7, MEFV, LTBP2, OR13G1, SLCO2A1, ADAMTS4, ABCC9, CD47, ACP2, CDH11, PRDM6, TRIM25, PRAMEF20, TPRG1L, DHCR24, NTPCR, KLHL21, NFKBIB, ANKRD11, PEA15, XAGE2, PPP3CA, CCN4, GDF1, DNMT1,
CTRL, BBC3, CDKN2A-AS1, ADGRE1, PRKCD, ENTPD8, CASP2, IGLV5-48, JAM3, OGN, LSM1, PITX2, CD9, BAK1, CNR2, HES4, POMGNT1, CRYGD, ICA1, KLHL17, NID1, GP2, RASA1, CDIPT, CCDC34,
TXN2, SPEG, MDH1, CDH1, SOST, CALR, PLIN2, CAMKK2, PRMT1, TNFRSF4, PGM5, HOXD9, HOXA9, DGKE, PTGFR, NPR2, CRHR2, AFAP1, ARHGAP35, AFAP1L1, HOXD3, ORAI2, ST20, AFAP1L2, HOXA3,
STIM2, SKI, ICMT, PLD2, RASL11B, GSS, CIB1, HOXA10, CDK2AP1, SYNRG, NCEH1, SEPTIN2, SAMD4A, NDRG4, RASGRP2, SNRNP70, SLC9B2, MOSPD3, NUDT6, NUS1, ORAI3, SARDH, CES3, PURB, GIT1
